# B cell, Tonsil

Organism: Homo sapiens
Source: CellMarker 2.0
Tissue: Tonsil
Condition: normal

Marker genes (8):
- CD40 (CD40 molecule): experiment (PMID 8145036)
- CD75: experiment (PMID 8145036)
- CR2 (complement C3d receptor 2): reported as CD21; experiment (PMID 8145036)
- FCER2 (Fc epsilon receptor II): reported as CD23; experiment (PMID 8145036)
- IFI44L (interferon induced protein 44 like): experiment (PMID 34623901)
- MS4A1 (membrane spanning 4-domains A1): reported as CD20; experiment (PMID 8145036)
- MX1 (MX dynamin like GTPase 1): experiment (PMID 34623901)
- XAF1 (XIAP associated factor 1): experiment (PMID 34623901)

Cell Ontology: CL:0000236
Papers: Functionally active Epstein-Barr virus-transformed follicular dendritic cell-like cell lines. The Journal of experimental medicine 1994 (PMID 8145036) | Integrated single-cell transcriptomics and epigenomics reveals strong germinal center-associated etiology of autoimmune risk loci. Science immunology 2021 (PMID 34623901)
